phosphatidylinositol 3-kinase regulator activity
Gallus gallus, Gene Ontology annotations

Modulates the activity of a phosphatidylinositol 3-kinase (PI3K). Regulatory subunits can link a PI3K catalytic subunit to upstream signaling events and help position the catalytic subunits close to their lipid substrates.

Identifier: GO:0035014
Synonyms: phosphoinositide 3-kinase regulator activity; PI3K regulator activity
Parent terms: is a kinase regulator activity
Child terms with annotated genes: phosphatidylinositol 3-kinase activator activity (2); phosphatidylinositol 3-kinase inhibitor activity (5)
Aspect: molecular function
Evidence codes: IBA biological aspect of ancestor; IEA electronic annotation

Genes annotated directly (4):
- WDR81 (WD repeat domain 81): enables, IBA
- PIK3R1 (phosphoinositide-3-kinase regulatory subunit 1): enables, IEA
- WDR91 (WD repeat domain 91): enables, IBA
- ATG14 (autophagy related 14): enables, IBA

Further genes annotated to more specific terms (4):
PIK3IP1, A0A8V0YJ50, RUBCN, PRKD1
